# COX deficiency, infantile mitochondrial myopathy

Organism: Xenopus tropicalis
Source: Alliance of Genome Resources disease annotations
Evidence codes: IEA electronic annotation

A cytochrome-c oxidase deficiency disease characterized by myotonia, abnormalities of the heart and kidneys, and lactic acidosis.

Associated genes (1):
- coa6 (cytochrome c oxidase assembly factor 6): implicated via orthology, IEA based on COA6 (Sce)

Further genes annotated to more specific terms (3):
coa5, cox15, sco2

Identifier: DOID:0050713
Synonyms: fatal infantile cardioencephalomyopathy due to cytochrome c oxidase deficiency; fatal infantile COX deficiency; fatal infantile cytochrome C oxidase deficiency; fatal infantile encephalocardiomyopathy
Parent terms: is a hypertrophic cardiomyopathy; is a cytochrome-c oxidase deficiency disease; is a mitochondrial encephalomyopathy
Child terms with annotated genes: mitochondrial complex IV deficiency nuclear type 2 (1); mitochondrial complex IV deficiency nuclear type 6 (1); mitochondrial complex IV deficiency nuclear type 9 (1); mitochondrial complex IV deficiency nuclear type 13 (1)
